Organism: Homo sapiens
Source: miEAA, miRWalk GO mature

microRNAs (14):
- hsa-let-7b-5p
- hsa-miR-124-3p
- hsa-miR-125b-5p
- hsa-miR-183-5p
- hsa-miR-193b-3p
- hsa-miR-26b-5p
- hsa-miR-331-3p
- hsa-miR-335-5p
- hsa-miR-652-3p
- hsa-miR-7-5p
- hsa-miR-744-5p
- hsa-miR-92a-3p
- hsa-miR-92b-3p
- hsa-miR-96-5p

microRNA set: GO0043295 glutathione binding
